ZNF329 (zinc finger protein 329)
Homo sapiens, ChEA3 tissue library, retina

Content: genes co-expressed with the factor in samples of this tissue

Co-expressed genes (300):
ZNF230, ZNF649, ZNF614, ZNF160, ZNF461, ZNF570, ZNF136, HSDL1, ZNF211, ZNF134, ZNF181, ZNF555, ZFP30, ZNF304, ZNF253, ZNF737, ZNF615, ZNF776, ZNF610, ZNF763, ZNF415, ZNF841, ZNF227, STAG2, TMEM170A,
ZNF606, ZNF816, RAB39B, ZNF350, ZNF417, GOSR1, ZNF418, ZNF627, AC074141.3, FAM217B, ZIK1, CBFA2T2, ARMCX5, C17orf75, GPRASP3, ZNF433, ZNF491, ZNF420, ZNF558, C21orf91, ZNF24, PNMA8A, ZFP14, ZNF274, ZNF790,
MIS12, ZNF14, PCMTD2, ZNF226, RP11-255H23.2, NAP1L3, ZNF616, CTD-2245F17.3, ZNF709, ZNF548, ZNF404, INTS6L, ZNF222, ZNF671, ZNF568, SOCS7, ZNF112, RBM11, ZNF302, ZNF45, TSPAN31, SERINC1, TAF1, DYRK1A, ZNF223,
ZNF260, NRIP1, ZNF334, ZNF264, ZNF534, PJA2, ZNF626, ZNF256, TARS3, MORC3, ZFP1, SS18L1, ZNF607, ELP2, LAMTOR3, BEX4, ZNF880, LLNLF-187D8.1, ZNF419, RSPH14, ZNF780B, ZNF567, TTC3, ZSWIM3, ZNF577,
ZNF180, ZNF569, NEXMIF, FAM133A, WNK3, ZNF285, TADA2A, ZC3H12B, MTMR3, ZNF699, TAF9B, GPRASP2, ZNF529, TMLHE, CASC3, CRYZL1, KDM6A, ZNF551, PRPSAP2, TM2D3, CDK5RAP1, LRRC37B, ZNF700, ZNF83, ZNF8,
CRKL, AKAP7, TCEAL7, ZNF791, TMX4, DZIP3, ZNF549, ZNF132, AMZ2P1, ZNF583, ZFP90, ZNF565, ZNF224, RGPD6, ZNF133, ZNF836, RBM39, USP51, ZNF844, METTL16, ZNF43, GDPD1, EPX, RBBP9, SYNRG,
GRK3, ZNF75D, AKTIP, EPHX2, HTATSF1, ST13, HDAC6, POLI, ZNF587, ZNF337, PABPC5, RP11-54D18.2, ZNF320, HPS4, HMGN1, ABCA5, ZNF175, RPS6KA6, ZNF550, RP11-437B10.1, ZNF30, PJA1, ZNF154, ZNF566, STEEP1,
RRAGB, OFD1, SLC40A1, ZNF543, DYNC2LI1, AMY2B, C22orf39, ZNF625-ZNF20, ZNF677, CARD8, DLG3, ZNF536, CECR2, RHOT1, VN1R107P, VN1R1, RP11-724O16.1, MINDY2, ZNF155, CTD-2554C21.2, SPOP, IPO5P1, AC006116.22, USP16, ANKRD46,
TSPYL3, CRNKL1, SLC39A6, TAF7, AC006449.1, AC006449.2, BRWD3, SOX6, AC074141.1, RFPL3S, ZNF254, ZNF586, XIAP, ZNF766, BRWD1, USP6, CEP95, TMEM231, BLCAP, VN1R108P, ELP1, PAFAH1B1, RTL5, C18orf32, ZBTB33,
GPM6B, ZNF781, ZNF559, CTPS2, TRIM36, RABEP1, MTSS1, SPAG9, ZNF204P, RP5-981L23.2, MROH8, SLX4IP, TCP10L3, ZNF266, CLCN3, RP4-669P10.19, TFIP11, EIF4A2, NLK, ZNF439, DPY19L3, SEC62, VEZF1, ZNF542P, ZNF546,
SPIN3, ZNF582, BCLAF3, LRRC49, NUDT21, ZNF28, ZNF540, NDUFA5, KLHL7, MOSMO, ZNF613, RAB28P5, ARPIN, ZNF708, FMR1, RRN3P1, ZNF416, MAGEH1, ZNF397, MAGEE1, ELMO2, ZNF772, CH17-258A22.4, MSI2, ZNF20,
TRAPPC13P1, USP27X, KAT14, EIF4ENIF1, SUGP2, TLK2, CIRBP, ZNF778, NDUFAF5, KDM3A, LINC02210, PAK5, LARGE1, AC084219.2, DSTYK, YPEL1, PCYT1B, H1-0, CAB39L, ZNF382, RAB2B, CHD6, ZNF343, PIAS1, BBS2
